PMC7037245 F2
Homo sapiens, Enrichr library PFOCR Pathways 2023

Study: PMC7037245
Set type: genes read from a pathway figure of a published paper
Resource: https://pfocr.wikipathways.org/

Genes (21):
- PRDM1 (PR/SET domain 1)
- SHC1 (SHC adaptor protein 1)
- CTLA4 (cytotoxic T-lymphocyte associated protein 4)
- STAT5B (signal transducer and activator of transcription 5B)
- JUN (Jun proto-oncogene, AP-1 transcription factor subunit)
- PLP2 (proteolipid protein 2)
- FOS (Fos proto-oncogene, AP-1 transcription factor subunit)
- IL2RA (interleukin 2 receptor subunit alpha)
- EIF4B (eukaryotic translation initiation factor 4B)
- PDK1 (pyruvate dehydrogenase kinase 1)
- RASGRP1 (RAS guanyl releasing protein 1)
- EIF4E (eukaryotic translation initiation factor 4E)
- GAB2 (GRB2 associated binding protein 2)
- GRB2 (growth factor receptor bound protein 2)
- STAT5A (signal transducer and activator of transcription 5A)
- IL2RB (interleukin 2 receptor subunit beta)
- JAK3 (Janus kinase 3)
- IL2 (interleukin 2)
- JAK1 (Janus kinase 1)
- IL2RG (interleukin 2 receptor subunit gamma)
- ELK1 (ETS transcription factor ELK1)
